# RP11-10J21.4

Organism: Homo sapiens
Source: miEAA, NPInter mature

microRNAs (21):
hsa-miR-103a-2-5p, hsa-miR-135b-5p, hsa-miR-138-2-3p, hsa-miR-143-3p, hsa-miR-151a-3p, hsa-miR-185-3p, hsa-miR-299-3p, hsa-miR-30d-3p, hsa-miR-30e-3p, hsa-miR-3167, hsa-miR-338-3p, hsa-miR-34a-3p, hsa-miR-34c-5p, hsa-miR-376a-3p, hsa-miR-376b-3p, hsa-miR-449a, hsa-miR-449b-3p, hsa-miR-4644, hsa-miR-4770, hsa-miR-6088, hsa-miR-876-5p
